RY-066
Homo sapiens, Probes & Drugs

Targets (7):
- GABRA1 (gamma-aminobutyric acid type A receptor subunit alpha1): biochemical pActivity 7.08
- GABRA2 (gamma-aminobutyric acid type A receptor subunit alpha2): biochemical pActivity 7.22
- GABRA3 (gamma-aminobutyric acid type A receptor subunit alpha3): biochemical pActivity 7.32
- GABRA5 (gamma-aminobutyric acid type A receptor subunit alpha5): biochemical pActivity 8.59
- GABRA6 (gamma-aminobutyric acid type A receptor subunit alpha6): biochemical pActivity 6.75
- GABRB3 (gamma-aminobutyric acid type A receptor subunit beta3): biochemical pActivity 8.59
- GABRG2 (gamma-aminobutyric acid type A receptor subunit gamma2): biochemical pActivity 8.59
